Transmembrane transport: nicotinic acid receptor
Caenorhabditis elegans, WormCat

Genes (20):
acr-10, acr-11, acr-14, acr-15, acr-18, acr-19, acr-2, acr-21, acr-23, acr-24, acr-25, acr-3, acr-5, acr-6, acr-7, acr-9, des-2, unc-29, unc-38, unc-63
